central nervous system neuron development (GO:0021954)
Rattus norvegicus, miEAA, GO Annotations indirect mature

microRNAs (2):
- rno-miR-214-3p
- rno-miR-26a-5p
